Compounds and their targets, DGIdb
Organism: Homo sapiens
Each line gives the genes, then the name.

XPO1 (TTD) -> Eltanexor oral
XPO1 (TTD) -> Selinexor oral
XPO1 (TTD) -> KOS-1815
XPO1 (TTD) -> FELEZONEXOR
YES1 (DTC) -> GW290597X
YES1 (DTC) -> GW779439X
YES1 (DTC) -> GW631581B
YES1 (DTC) -> SB-735465
YES1 (DTC) -> GW827102X
YES1 (DTC) -> GSK-466317A
YES1 (DTC) -> SB-742865
YES1 (DTC) -> GW612286X
YES1 (DTC) -> GSK-718429A
YES1 (DTC) -> GW856804X
YES1 (DTC) -> GW679410X
YES1 (DTC) -> GW780056X
YES1 (DTC) -> SB-732881
YES1 (DTC) -> GW795486X
YES1 (DTC) -> GW801372X
YES1 (DTC) -> GW780159X
YES1 (DTC) -> GSK-300014A
YES1 (DTC) -> GW279320X
YES1 (DTC) -> GW827396X
YES1 (DTC) -> GW833373X
YES1 (DTC) -> GW621431X
YES1 (DTC) -> GSK-466314A
YES1 (DTC) -> GW805758X
YES1 (DTC) -> GW680191X
YES1 (DTC) -> GW300657X
YES1 (DTC) -> SB-223133
YES1 (DTC) -> SB-278538
YES1 (DTC) -> GW572401X
YES1 (DTC) -> GW680975X
YES1 (DTC) -> GW621970X
YES1 (DTC) -> SB-738482
YES1 (DTC) -> GW580509X
YES1 (DTC) -> SB-221466
YES1 (DTC) -> SB-743899
YES1 (DTC) -> GW301888X
YES1 (DTC) -> SB-390523
